# 3' overhang single-stranded DNA endonuclease activity

Organism: Candida dubliniensis CD36
Source: Gene Ontology annotations
Aspect: molecular function
Evidence codes: IEA electronic annotation

Catalysis of the hydrolysis of ester linkages within 3' overhang single-stranded deoxyribonucleic acid by creating internal breaks.

Genes annotated directly (1):
- RAD1 (ssDNA endodeoxyribonuclease): enables, IEA

Identifier: GO:1990599
Synonyms: 3' overhang single-stranded DNA endodeoxyribonuclease activity
Parent terms: is a single-stranded DNA endonuclease activity
